Aquifex pyrophilus: curated Gene Ontology annotations
Source: UniProt-GOA
Evidence codes: EXP inferred from experiment

glutamate racemase activity (molecular function, GO:0008881)
- murI (Glutamate racemase): enables, EXP PMID:10484173; enables, EXP PMID:10331867

superoxide dismutase activity (molecular function, GO:0004784)
- sodB (Superoxide dismutase [Fe]): enables, EXP PMID:9109405
